# nervous system phenotype

Organism: Mus musculus (genes given as human orthologs)
Source: Harmonizome dataset MPO Gene-Phenotype Associations
Set type: phenotype
Association: gene-phenotype associations from phenotyping studies of knockout mice
Measurement: association by various assays depending on phenotype

the observable morphological and physiological characteristics of the extensive, intricate network of electochemical structures in the body that is comprised of the brain, spinal cord, nerves, ganglia and parts of the receptor organs that are manifested through development and lifespan (Mammalian Phenotype Ontology, MP_0003631)

Genes (2170):
NTSR1, ITGA6, SIL1, CHRNA2, FRZB, DCTN1, ADORA2A, NBEA, HCN2, NR1D1, CHRNA4, HEXA, CHST3, OAT, STK38L, IMPA2, SST, IFT140, NR2E3, OLIG1, STAT1, HMOX2, CD47, HLTF, RAPGEF2,
PANK2, CLDN5, SLC29A1, SLC2A3, NPAS4, KCNJ6, CHRM1, PDGFRB, HSPA1B, EDN3, SPTBN1, ESPN, SCYL1, SLC32A1, NEFH, GATA4, MDGA1, GPSM2, RAPGEF3, CCR7, CPT1C, CSPG4, GABRA3, OR8A1, SMARCAL1,
SRD5A3, B4GALT1, KDM8, ALX1, SLITRK6, ABCD2, SLC6A3, SMAD1, CD40LG, GABRR1, PRKACB, SCN5A, KCNA4, DAG1, DSCAML1, PHEX, NHLRC1, ELFN1, GLRX3, CARD10, RNF7, PALLD, GUCY1A1, PLCB4, NRARP,
JAG1, LBR, MERTK, B4GALT2, COL11A1, AP3B2, MT-ND6, ITGAV, SEMA6A, RPGR, HOMER2, OTOF, SEMA3A, POU4F1, FBN1, MAN2C1, GPX3, ATG4B, KCNQ4, PEX13, LPCAT1, ARHGAP1, DAPK1, LMTK1, NEFL,
OLIG3, CHRM5, CACNA1H, GPR143, IREB2, C1GALT1, CDK4, RLN3, LIFR, SGCE, AK8, OPN4, PTPN12, DRD4, GCLM, ARAP3, PTPRE, CYP11A1, COLQ, ARNT2, PRL, LEPR, HTR7, FEV, RPE65,
PPIF, ARC, CKB, ADIPOR2, RDX, SEPTIN7, FOXB1, DLX2, HES5, CTNND2, ORAI1, NEUROG2, LTN1, ABCB1, GMFB, SSTR2, NIPBL, OVOL2, RDH12, ITPRIP, SRR, GRM2, AVIL, CACNA1D, RLBP1,
EIF2B5, RAPSN, NGF, DNM2, KIDINS220, POU3F3, LINGO1, COL1A1, EGR3, SLC2A1, SERPINE2, EFNB3, MYD88, GRM6, L1CAM, CENPA, SLC7A8, BBIP1, GNAT1, STK11, SEMA7A, APBA1, ATM, RAVER1, CASP6,
CREBBP, MAD2L2, LRRC7, LAMB2, SPI1, MARCKSL1, ABI2, CKMT1A, KCNJ9, HMGA2, LHX3, AHI1, ARHGAP35, PDLIM5, MYO1C, EPB41L5, MEGF11, ENAH, MARCKS, GNGT1, SMARCC2, EPHA4, CACNA1B, ROBO4, NID1,
NRDC, AQP4, PMM2, PKD2L1, CTNNB1, EGR1, MAPK8IP3, SOD2, DOK7, ITPR1, HIC1, CTNNBIP1, NEK1, PLEC, CAMKK2, MAFB, CALCB, GABRB3, GNG2, CSHL1, AGTR2, IFT27, NFE2L2, IDUA, DRD3,
TLE5, PRLH, HOXA3, SLC26A5, KIT, FXR2, ITGAM, GBA1, SPG7, CEND1, IFT88, EFNA3, KCNH3, PROP1, MAPK10, CCDC57, CAV1, MSX2, NTN1, GPR17, ABL2, KCNIP3, GRIN3A, PTPRS, GBX2,
MEGF10, SOWAHB, HDAC2, GFRA2, IGF1R, NAPA, RAB3A, BRD1, CTSD, BCAR3, STRA6, CPLX1, CLDN19, RAMP2, PTPRA, SETD2, CBS, AP3D1, ATXN2, CELSR3, CERS6, SLITRK5, GIT2, CXCR4, GJA10,
MAPK3, HMBS, NBEAL2, PBX3, SLC12A7, GNB3, CELSR2, NPTX2, NME5, PAK3, PRKAR1B, ADAM17, GATAD2A, CSTB, HPN, SCN10A, ITGA8, CACNG2, MMP12, HECTD1, HTT, C1QTNF5, MIR34A, STMN1, HSPG2,
CHRD, CD300LF, CCR10, PPARGC1A, STX1A, GNB1, KITLG, MED23, PER3, ROR2, HMX2, PFDN5, WHRN, ADAMTS20, LBX1, LRP2, CLN6, APOD, MCHR1, CITED2, NPPC, RPL38, DDO, MYO3A, LDB1,
NUAK2, RET, CDKN2A, PAK1IP1, LRP4, HOXB8, LGALS3, DNAH5, PXDN, NPY1R, RTN4, PTPRC, NDP, CSK, EMX2, NOTO, CHD7, KCNMB4, BIRC6, PLOD3, PAX5, SH3KBP1, DOC2B, HGS, CCM2,
MED12, DZIP1, SPRED1, SLC37A4, ATR, OPRL1, RNF111, BCOR, CASP12, FLT1, NDN, CCKAR, DPH1, PVALB, CAPRIN1, ATOH7, LRP5, CCK, GJB6, HSF1, P2RX2, NPR2, COL2A1, PHF2, MGRN1,
PER2, FOXP4, SLC31A1, PCLO, EDA, CADM1, MAOA, KHDRBS1, EPCAM, RELA, NKX2-2, CLN5, FBXW7, GNG3, NDE1, CADPS2, SCN1A, MAGOH, NKX2-8, ATP11A, KY, AKT3, HOXB3, RER1, IFNB1,
CANX, FUS, KIF14, ELMOD1, MAS1, ADAM10, NPTN, DHH, MAVS, KIF5A, FIG4, ERG, HOXD1, IL17RD, LRAT, ICMT, CASP9, GFRA3, OTOA, GRM3, PYGO2, STRC, GNAQ, ARCN1, RD3,
SEMA4C, SP2, GSK3B, FSTL1, LAMA4, PSEN1, JARID2, AVP, CDKN1B, AANAT, PHOX2A, PLPPR4, ERBB4, DKK1, LGALS1, GRID1, LAMA5, ANKRD17, CC2D2A, CALB2, EPHA8, RAB23, IGHMBP2, CACNA1E, SLC30A3,
JMJD6, OTP, FGF21, INTU, SLC18A2, DAB2IP, GFRA1, COL4A2, DDC, GNAT2, DAXX, PTPRZ1, MED1, GPM6B, BBS2, LILRB3, PCMT1, IL1RAPL1, PHGDH, NCOA6, MAP1B, CERS1, GSX2, KCNJ10, CCDC40,
FGF14, ATP1A3, PTCH1, KCNQ2, STIM1, FASLG, JAM3, CTSF, LAMC1, MSGN1, HHIP, MMP9, PFN2, SPAG6, NHLH1, ASPA, REST, PIK3CA, NR5A1, ADORA1, EDNRA, CACNA2D3, ATP1A2, PKHD1, GNG7,
H2BC11, GIT1, BCL2L11, NLGN3, CLIP3, GAP43, CUX2, SLC19A2, MIR96, SPINT2, ADGRA2, OGG1, NEDD4, FOXN4, CCL22, SERPINF1, NEIL3, CDK5R1, FGF3, ERBIN, HYOU1, FERMT3, MEGF8, AVPR1B, GHR,
KALRN, ADCY8, FGA, ACHE, NAGLU, HOXB5, MED24, CPEB1, HOXC10, DPYSL5, SIX1, IL4, BBC3, AFF1, PEG3, ADGRL1, AKAP13, CCND2, B3GNT2, OXCT1, CCL13, NCKIPSD, CABLES1, CXCL12, PRF1,
DHCR7, MLST8, SQSTM1, COQ9, SEMA5B, FLRT2, RASD1, SP8, PEPD, LFNG, FERD3L, AGA, FFAR3, LMO2, RELN, HCRT, EP300, NRG1, GJA1, GRHL3, CLSTN3, CACNG4, DAB1, SCN1B, GRB2,
CLN3, CHRNA5, CPLX2, PDE8A, FGFR1, CLDN11, ABI1, CNTN2, HLX, PDGFC, CLCN1, SESTD1, NAV2, PCP4, MOBP, GABBR1, GIGYF2, STIL, PDPK1, CDH2, LMNA, IGF2R, COL10A1, GNRH1, SLC12A5,
KIF7, NDEL1, ARHGEF9, QKI, KIAA0586, LGR4, CACNA1A, GABRA1, OPA3, LHX1, EPS8L2, IQSEC1, ARTN, EYA1, GPX1, DST, CDKN1A, FLI1, LRTOMT, CDK5, BCAN, PARP1, SMAD5, CHRNA7, FOXJ1,
GRIK1, HAPLN2, POU4F3, PRKAB1, CADPS, NCOR1, BAG6, GSDME, FGF22, SPRY2, HDC, MAP3K4, IDE, HOMER1, SOX11, FEZF2, PHYH, KIF26A, ADCYAP1R1, NOS3, SLC6A5, F11, ISL2, MTHFD1, ENTPD1,
MMP24, CXCL10, F2R, NELL2, POMC, ADCYAP1, DVL2, KCNK3, PRMT3, DEAF1, PTPN9, CDKN2C, FGF8, BRD2, EPHB1, AIFM1, HCN3, ABL1, SMN1, ELAVL3, PRX, PDZD7, GUCA1A, FOXA2, CROCC,
GRIK5, ISLR2, SH3BP2, NDRG1, SLC39A4, PDC, CELSR1, RTTN, OLFM1, KLF3, RASGRF1, PAX2, IL10, SERPINH1, LPAR5, ARNT, ROM1, SALL3, MADD, ICAM5, CHGB, ELOVL4, DEDD, CYP11B2, GRIK3,
FBXO45, HCRTR2, MMUT, SCN8A, CDS2, HOXB13, SREBF2, KAT6A, NDST1, KCNA1, IL1R1, HTR1F, CDON, NPHP4, NOG, PTGS2, PRICKLE2, KIF20B, PLPP3, PURA, NCOR2, CLOCK, ESR1, DDR2, AXIN2,
ALDH1A2, DUSP1, DLG3, FEZF1, CASP2, FKBP8, CLDN9, OLIG2, FOXG1, CREM, ECE1, CERS2, PDE11A, PIGN, NKX6-2, CYCS, RP1L1, GDPD5, CRH, SHANK3, MED31, FEZ1, PRICKLE1, EGR2, HIPK2,
MEIS1, CHM, DPH3, ODAD2, NPHP3, HTR3A, MYO7A, MAN2B1, ASTN1, MKLN1, HESX1, PTK7, GABBR2, CHL1, ATP7B, SEC24B, EPB41L3, CD81, LMNB2, MIB1, BRAF, OPRM1, FFAR4, F2, CPEB4,
REG1B, ETV1, GRM5, PRKCG, SLC25A19, AKT1, GRIA4, LGI1, DPP6, APOE, SPARCL1, SALL1, CLIC5, KCNK2, GDI1, LARP7, POLG2, GRHL2, SPTBN2, CHTOP, MSX1, STK25, FBXW8, PSAP, MITF,
GRM8, DBH, HLA-DQB1, FES, RORB, SLITRK1, EHMT2, MYCBP2, PRKCD, CHRNA9, FOXC1, KDM6A, AP4E1, PARP10, GDF11, CD28, PFKL, CAST, REEP1, CRB1, SP4, EHMT1, ACP2, KAT6B, KCNN2,
KCTD10, SHC1, GABRG2, NR3C1, CNR1, NEUROD1, GRM7, PITX2, SMPD1, CD40, NPC2, DUOX2, ALS2, MTOR, SOX3, HPRT1, PKD1, FEN1, BRCA2, SS18L1, BSN, F3, CCDC160, HSD17B7, DPYSL2,
CNTN5, GCM1, HCN4, RNF128, FKBP1A, ADRA1D, NPM1, PREP, HDAC4, SCT, SLC23A2, NHERF1, NRP2, ABCA4, PLA2G4A, MAP3K7, SLC29A4, DNMT3B, EPHA7, ERP44, GTF2I, NRL, ENG, ACTG1, NCAN,
AP3B1, CASP8, HCN1, ATOX1, CTNNA2, CELF6, C1GALT1C1, NAPB, FAS, PARD3, PLAT, PHOX2B, BMPR1A, DOCK3, CASP3, DCLK1, POU3F2, SNCA, IFNGR1, STRAP, SAXO6, CABP4, SALL4, STRBP, NRP1,
SLC1A2, DOC2A, PRRX1, EPM2A, FOSB, RXRA, LOC102723475, SLC10A4, FOS, ATCAY, ATP13A2, NPTX1, CRPPA, RPGRIP1L, EFNB1, NETO1, JUN, PAX3, CFH, RGMA, REN, OXT, IMPA1, S1PR1, HMGN3,
RUNX1, BAD, CACNA1S, SLC8A3, ERCC2, SLC17A7, PAK4, FZD3, ABCC4, NUMB, PDE4B, G6PC1, ST8SIA2, GNAS, MAT2A, SSBP3, GCM2, MESP2, NRGN, PIGA, PARL, GCDH, HEXB, CNTN4, INSM1,
RAD9B, SCN9A, KIF1A, HRH3, IGF2BP1, LHFPL5, RPS6KA5, CHRNB2, NTRK1, KRAS, LPAR1, BACE1, SHB, CLDN14, GAD1, APOB, CRX, NUP133, ATP2B2, SOX2, GRIN1, RIMS1, EGFR, BRD7, FOXH1,
FOXO6, CCR6, ATAD1, SPAST, BCL2L2, NTRK3, AXIN1, FYN, MAP6, KCNQ3, OXTR, GLDN, SERPINC1, AMPH, FKTN, FGF17, SLC22A3, ST8SIA4, KCNA5, MTF2, CECR2, LIG4, OPRD1, SCUBE1, CR1L,
NXNL2, POMK, HUS1, RIN1, HYDIN, CNGB3, GLMN, DHRS3, ERCC8, GRIN2C, ALDH3A2, ACTL6B, CA7, B9D1, DGKB, MPZ, SSTR1, SLC6A2, RAB3GAP1, AKAP12, PDGFB, RYR2, TAMALIN, SEMA3B, PIRT,
CCKBR, SELENBP1, KCNJ11, CXCR2, SCN2A, CLP1, CD19, RGS14, FOXP2, SLC17A5, NXNL1, RETREG3, CDK5RAP2, FBXO2, EPHB3, CDKN2D, GPSM1, MYCN, NME7, OCLN, ITPK1, SMOC1, ATP7A, EFHC1, PEX2,
DLG2, ADGRL3, IL4R, PTPN13, RAG1, SNPH, PLXNA4, DLX5, ATF2, RAD51D, LOXHD1, APH1A, GHRH, SLC40A1, KCNN3, NR2F1, FAT4, SOD1, B4GALNT1, SEMA6B, GAD2, RHBDF1, CACNA2D1, SLC6A1, RBL2,
ARHGAP32, PLXNC1, BRCA1, SEZ6, STON2, DVL3, MARVELD2, PTEN, KHDRBS2, DCR, DAO, PRPH, POU3F1, SFRP2, OMP, PPP3CA, NDRG4, OR10A4, CLCN7, LHX8, SATB1, CEP290, NAPEPLD, ROBO3, PLG,
ANK2, SFRP1, CHRNB4, PROX1, GJB1, PIKFYVE, RBP3, BCKDK, FOXF2, LRP6, SRGAP3, ADGRV1, DYNC2LI1, ERF, ARID3B, CLCF1, CTBP2, PEX7, CACNA2D2, MGAT1, POFUT1, FAIM2, AGTPBP1, NCOA1, PCDH10,
CHRNG, CHST14, AVPR1A, ENPP2, ATOH1, SLC26A4, PRDM16, LRRK2, CACNB4, ATF5, CHRM2, MC2R, STK39, ID4, RBP1, NCAM2, C3AR1, IFT38, LGI4, MCPH1, KLK6, DLX6, DACT1, HMGN1, GRM1,
ADAM22, GNPTAB, FN1, NME1, RTP1, DGKE, HLA-A, HMGN5, EMX1, FMR1, DISC1, PROM1, STX1B, ARSG, MBD5, CNTNAP1, MESP1, CX3CL1, DNM1, ARF4, KIF17, MNX1, DLG4, PLA2G6, ACVRL1,
ANXA7, SLX4, BHLHE22, AMOT, G6PD, S, IFT172, EEF1A2, CHAT, MIR206, SHANK1, EN1, POLB, DDIT4, GRIN2B, PTPRQ, NPY2R, KIF27, CCDC66, GPR161, AK7, PAX8, PROC, MCOLN3, HOXB6,
B2M, CCR5, GBX1, NOVA1, SLC6A9, DGCR8, ADRA1B, SNCG, LCA5, RHO, LMO4, CLIP2, BCL2, IPMK, SLC1A6, CNTFR, HOXB2, DBX1, MYO15A, CADM3, KCNQ1, ALG10, REV3L, NF2, MAGEL2,
PERP, NAT1, DLX1, EVX1, GRN, HSPD1, POU1F1, PCDH17, CNTNAP4, CBLN1, HFE, AP3M2, NCAM1, FGD4, PPP1R9B, FIGN, CRTAC1, C1QA, PASK, RS1, BDNF, ABCD1, ANXA1, PLD1, CD4,
CDKL5, KIF19, BASP1, KEL, SMURF2, DNM1L, NEFM, ADCY3, MT3, GLI2, IFT25, ARL13B, NPAS2, HHAT, CSPG5, SLC24A2, FGF20, NOTCH3, HDAC8, AFDN, MECOM, SS18, ANP32B, GPR85, PEX5L,
B3GAT1, STUB1, SPR, SLC18A1, NEUROG1, BOC, AMN, RNF103, CHN2, ATRX, MEN1, SARM1, AMBRA1, NES, DLG5, GRIK2, MYH10, FARP2, STIP1, NRXN1, HS2ST1, HTRA2, RAX, HRH2, STAMBP,
AKAP10, GLRA1, LRSAM1, BAIAP2, ALKBH1, ADCY1, IGF1, KLK8, DNER, ARL3, EP400, ETV4, SH2D3C, GRIP1, SDHD, P2RX6, NRN1, CYP19A1, S1PR5, DNAJC6, DLL1, FCGR2B, HHEX, GPR37L1, LIPA,
EPHA2, NFIB, HSD17B2, GABRA4, BCL2L1, NPC1, SEMA3F, FURIN, INPP5E, GRK1, ATP1B2, OTOS, RRM2B, ALPL, FOLR1, COMT, STAU1, CLCN3, COL18A1, DLGAP3, SPP1, ITPKA, PRKN, NPY, ADH7,
CYP26A1, DNAAF4, NRCAM, FGF13, ADRA2A, KLC1, GRIA3, CRB2, HSF2, E2F5, MTHFD1L, ADRB2, ANK1, CD36, PLAGL1, FSHR, SIM1, PPT2, RPL27A, ETV5, ARFGEF2, SLC6A4, ROBO2, NRTN, DDX11,
HOXB1, LEP, PTAFR, SLC2A8, SPEF2, IL34, SRGAP2, COL4A1, IL1B, PLXNA1, MMP14, HOXD10, CHP1, RC3H1, CHRM4, MSI1, KL, POR, GLRA2, GRXCR1, FLNB, SOCS7, PCSK6, KIF2A, NFASC,
ATAT1, PI4K2A, AGRN, EGLN3, GLRB, P2RY2, RBL1, GRID2, APP, CDKN1C, RXRG, LAMA2, RTEL1, LASP1, MGAT5B, SLC4A7, PALB2, S1PR2, RB1, STEEP1, EGFLAM, ARHGEF5, DYNC1H1, SPTB, IRX6,
LRPAP1, COMMD3-BMI1, HRK, DAGLB, HSD11B1, PSAT1, HTR4, GRID2IP, CHRNA1, GRIN2A, COL13A1, MAPK9, CHMP5, FSCN2, CLRN1, RP1, NOTCH1, BMPER, SNAP25, DYNC1LI1, SRRM4, CNP, SLC7A10, MID1, NCF1,
LATS2, HTR1A, ALCAM, LARGE1, NGFR, RDH13, PNKD, MET, MFN2, ARHGAP33, FAF1, SMG1, NRXN3, LYPD1, ARSB, BTAF1, DNASE1L2, GRIA1, SMARCC1, GNB1L, CNIH2, DCX, ASIC2, PATZ1, DRD2,
PDGFRA, RORA, PAPPA2, MTERF4, GDF15, SMARCA4, HIPK1, MPI, MBOAT7, ADAMTS4, CEP41, PROKR2, OTC, ABCA2, CNGA3, NOX4, KCNJ16, BHLHE23, DDIT3, BCL10, PIP5K1C, ATXN7, CLEC1B, CALR, MBD1,
SLC1A1, COQ7, AMT, GALR2, FFAR1, CORO1C, SBF2, PRDM8, ALX3, NALCN, P2RX4, SIRT1, ARL4D, CAMK4, MDM4, MAPK8IP2, DVL1, PPP2R5D, GLB1, RGS2, NR4A2, NDUFS4, GNPAT, LLGL1, KCND2,
POMGNT1, PTS, LMO7, ATMIN, RFX4, ATP8B1, KIRREL3, PTF1A, POU4F2, SPART, KANSL1, GABRA2, HAX1, PPM1G, CGA, AFM, PDCD1, ATP8A2, IFT122, MGAT2, ARID1A, PANX1, AFF2, MRTFB, F2RL1,
ITGB1, IDS, SOS1, CAMK2A, DISP1, HEYL, GBE1, NCSTN, CNBP, KCNQ5, GM2A, FRS2, SCG5, NOVA2, MECP2, PAK2, SLC9A6, SLC12A2, FREM2, ADGRG6, ATXN1, ATRN, KLHL1, CACNA1C, CDH23,
KCNK18, PLAUR, MARK2, BMP2, HLA-DOA, RERE, GPM6A, MYC, PTPN11, LHX4, MAP3K12, KISS1R, AIPL1, PDE6A, SLC18A3, ASS1, RTN4R, BMP4, SLC4A10, DYNC2H1, AGO2, NLGN1, KAT14, GAL3ST1, DRAXIN,
MAP2, CALB1, RAD17, LTBP1, NFIA, SLC5A3, FTH1, ASAH1, MTTP, LMX1B, BBS4, POGLUT1, DCTN5, SH3TC2, CDH8, NR2E1, LMX1A, LUZP1, NRXN2, EIF4E2, CP, DNAJC5, RND3, ASIC3, SEMA4A,
SAG, MAOB, MPV17, MDK, RGN, CACNG8, PRKAA2, AFG3L2, PEX1, LYST, DTNA, CYFIP1, OTX1, RYR3, PFDN1, CTNND1, LRP8, GATA3, HMX1, NR2F6, DCHS1, PTBP2, SNX13, ELP1, SMPD3,
HSD17B4, KCNK5, GJD2, EPS8, PTGER1, BTBD9, FAT3, SDCCAG8, CCR2, KCNC2, KIF3B, RPL24, PDE6C, PLXNB2, NPAS3, GABRQ, ANK3, NSDHL, SOX1, ITM2B, PER1, FAM20C, DNAI1, MANBA, ESR2,
SLC4A3, ACAN, ARHGAP5, COMMD1, GSN, CTF1, AIRE, SPTA1, CHRNA10, NOS1, IRX5, IRS2, CIT, KCNA2, BID, PLXNA3, SLC24A4, CD247, LMNB1, IL18, CNOT9, MUTYH, HAP1, AP4B1, EDN1,
G3BP1, MIB2, C2CD3, SMAD9, FBXL20, CCDC7, DYRK1A, SHROOM3, GFAP, GRIA2, PPT1, DPCD, DRD5, EBF2, MARCHF7, PROS1, GFI1, RAD54L2, ALDH5A1, KCNAB2, HES1, IHH, HCRTR1, OR10A5, NODAL,
DMRT3, RGPD1, GABRD, FUZ, RALA, MKKS, NINJ1, MNS1, HOXD3, LIF, SNTA1, NMNAT2, FOXI1, SOX10, DSCAM, PITX1, BHLHE40, ISL1, BBS1, KRT1, SLC12A6, FBLN1, EPHA5, KDM2B, PTPRF,
CHRNA6, HR, ENTPD2, RYBP, CACNB3, RAPGEF1, PAH, SOSTDC1, LYN, OSM, DFFA, CSNK2A1, DMRTA2, MCF2, AADAT, SLC8A2, LDLR, SEPTIN5, NEUROD2, LPIN1, PDE6G, PANX2, MCM2, FZD2, PRSS56,
OTOP1, MFSD8, GJC3, NR4A3, NKX2-1, EFNB2, SHANK2, STOML3, NLRP3, PPP1R1A, CTSC, CHRNE, SC5D, FAT1, RNLS, ERCC6, DPYSL4, CREB1, ADD2, PRKCQ, CLCN6, FGFR3, CPAP, MIR128-2, PCDH15,
GABRA5, GAL, SERP1, HIF1A, EPHB2, MBP, BMPR1B, IL6, LYNX1, KCNMA1, CACNA1G, KIFAP3, SLC13A1, GLDC, OPN1SW, SPTAN1, NTF3, CD8A, SMAD2, GABRB2, HPCA, SLC25A12, DBNL, PROK2, KIF5C,
EBF1, MAPT, CNTF, CD200, FGF2, ARX, MAG, CAMK2B, PIN1, PCSK5, LAMA1, SLC6A11, PARK7, MTMR2, DMD, NKX6-1, HTR2C, ARHGEF6, AR, PREX2, PLK4, PTGER2, OR10A2, CX3CR1, FA2H,
DNAAF2, KLF7, CRMP1, GJC1, EBF3, CCDC88A, SLC5A7, STK36, F12, SPTBN4, KCNAB1, NENF, GDF7, CLN8, CHRNB1, ASIC1, STAM, CALHM1, CD44, CCNF, HOXA2, PDYN, NHLH2, CLCN2, PYY,
GLI3, MUSK, CISD2, DGKD, GUCY2D, HERPUD1, S1PR4, HMX3, PDS5B, ITGB8, ARPP21, SLC17A8, P2RX3, FGFR2, MPP4, ARHGEF15, NPTXR, NTF4, PMP22, APC2, SIX3, PSTPIP2, CRKL, ASCL1, GPHN,
PEX11B, ECEL1, APAF1, REL, FZD4, ATF7, DLC1, HOXA10, PDS5A, CHST10, NUP50, KMT2B, RALBP1, JAG2, ABHD12, EDARADD, MCOLN1, MYH9, NTRK2, PHACTR4, BARHL2, HERC1, LHX5, CNTNAP2, CRYBB2,
ERC2, ROBO1, ASPM, FLRT3, ID2, GALC, EIF4EBP2, ADGRG1, KIF1B, MAGED1, RPS6KA3, FGF7, GHRHR, ELAVL4, LEF1, BMP7, SKI, FBXO11, LATS1, CALY, OTX2, FDFT1, FOXQ1, GRK5, PTPN6,
INPP4A, C3, PAFAH1B1, GLRA3, SORL1, DUSP3, RBM12, GNAO1, OPHN1, MAGI2, ARSA, LHX6, LIMK1, ARL6, OTULIN, E2F1, SORCS1, EIF4H, GTF2IRD1, ADD1, GDF6, CYFIP2, FREM1, FGF10, EPG5,
PITPNA, PRPH2, ARPC3, FOLH1, RUNX3, IFT57, CYBB, RAF1, FABP7, NUP155, NFIX, PEA15, APC, CELF4, PGAP1, SCN2B, HSPA5, PTPN4, GADD45A, KSR1, GAS1, GPR34, RAI1, PRSS12, CPEB3,
FBXL5, ADNP, MMP2, PDE6B, NOS2, FKRP, HOXA1, DMTF1, PNPLA6, RARB, NF1, ITSN1, PRNP, ATG5, HELT, MRGPRD, PINK1, FZD9, KMT2A, PTN, SMO, CNGA2, SHH, GSTM5, EFNA5,
PLXNA2, CAMK1G, FOXC2, CC2D1A, PLCL1, CSF1, SCARB2, ADARB1, SKOR2, CRLF1, MAPK7, CHN1, NEO1, NCKAP1, AKAP5, SLC6A15, CD86, MTHFR, OPA1, AGT, MKS1, STXBP1, HAND1, PTHLH, DLL3,
DAGLA, KCNK9, KAT2A, LAMC3, LITAF, SETMAR, DRD1, CHRM3, DNMT1, MDFI, ERBB3, CHRNA3, CNTN1, SORT1, BLOC1S6, INKA1, SLC9A1, RDH10, SHC2, CYS1, ENPP1, FOXD1, PLCB1, PPARD, ATP2C1,
PITX3, PLP1, RRN3, CD3E, SCRIB, GPR37, ST8SIA1, PPP1R9A, CNGB1, MAL, PICK1, OR51E2, LHX2, SALL2, POLG, GDNF, EIF2AK4, NR6A1, SLC6A6, FST, LIAS, DCC, FZR1, SEMA3E, CST3,
GARS1, DNMT3L, PSPN, BARHL1, MYO6, NEU1, SORCS3, KIF3A, HIRA, MFRP, GSX1, CCL3L3, BAX, CD1D, GRIK4, PTPRO, STIM2, HSPA4, SLC1A3, NFKB1, RPGRIP1, NGEF, GPR6, MYO5A, EDNRB,
SIX6, INS, MAPK8IP1, SLC17A6, RPS7, IL6ST, EN2, LRRTM4, ITGA7, SHISA2, AGTR1, BBS12, MBD4, PTPRD, PEX5, EFNA2, GJC2, PAX6, CNTN6, GRM4, CACNA1F, NTSR2, SCN11A, CIB2, FRMPD4,
NEUROD4, CFL1, AARS1, PRLR, SMARCA1, FUT9, KDM6B, ATXN1L, GAN, MSRB3, GNAI1, ITGA5, ROR1, MMP3, FGFRL1, CPE, CBFB, ERBB2, PTK2, LRRTM1

Link: http://www.informatics.jax.org/searches/Phat.cgi?id=MP:0003631
